detection of chemical stimulus involved in sensory perception of bitter taste
Canis lupus familiaris, Gene Ontology annotations

The series of events required for a bitter taste stimulus to be received and converted to a molecular signal.

Identifier: GO:0001580
Synonyms: bitter taste detection; perception of bitter taste, detection of chemical stimulus; perception of bitter taste, sensory transduction of chemical stimulus; sensory detection of bitter taste; sensory detection of chemical stimulus during perception of bitter taste; sensory transduction of bitter taste
Parent terms: is a detection of chemical stimulus involved in sensory perception of taste; part of sensory perception of bitter taste
Aspect: biological process
Evidence codes: IBA biological aspect of ancestor; IEA electronic annotation

Genes annotated directly (1):
- TAS2R38 (taste 2 receptor member 38): involved in, IEA; IBA

Genes annotated directly: involved in, IEA (8):
- CA6 (carbonic anhydrase 6)
- CAFA-T2R67 (bitter taste receptor Cafa-T2R67)
- LOC119874625 (prolactin-inducible protein homolog)
- LPO (lactoperoxidase)
- PIGR (polymeric immunoglobulin receptor)
- TAS2R10 (taste 2 receptor member 10)
- TAS2R41 (taste 2 receptor member 41)
- TAS2R42 (taste receptor, type 2, member 42)

Genes annotated directly: involved in, IBA; IEA (17):
A0A8I3P0H2, CAFA-T2R12, CAFA-T2R2, CAFA-T2R43, GNAT2, LOC100682759, RTP1, RTP3, RTP4, RTP5, TAS2R1, TAS2R3, TAS2R39, TAS2R4, TAS2R40, TAS2R5, TAS2R7
